embryonic lethality prior to tooth bud stage, complete penetrance
Mus musculus, Mouse Genome Informatics, Mammalian Phenotype annotations of single-gene genotypes

death of all organisms prior to the appearance of tooth buds (Mus: E12-E12.5)

Identifier: MP:0014257
Synonyms: complete embryonic lethality prior to tooth bud stage
Parent terms: is a embryonic lethality, complete penetrance; is a embryonic lethality prior to tooth bud stage
Child terms with annotated genes: embryonic lethality prior to organogenesis, complete penetrance (801)
Further genes annotated only to more specific terms: 801

Genes whose perturbation gives this phenotype (8):
- Copb2 (COPI coat complex subunit beta 2): Copb2<em3Rstot>/Copb2<em3Rstot> PMID:29036432
- Dnmt1 (DNA methyltransferase 1): Dnmt1<em2Jiemw>/Dnmt1<em2Jiemw> PMID:34516921
- Dtymk (deoxythymidylate kinase): Dtymk<tm1(KOMP)Mbp>/Dtymk<tm1(KOMP)Mbp> PMID:38621447
- Fkrp (fukutin related protein): Fkrp<tm1.2Pg>/Fkrp<tm1.2Pg> PMID:26574668
- Gne (glucosamine (UDP-N-acetyl)-2-epimerase/N-acetylmannosamine kinase): Gne<em1Lx>/Gne<em1Lx> PMID:38237079
- Heatr5b (HEAT repeat containing 5B): Heatr5b<em1Jgg>/Heatr5b<em1Jgg> PMID:33824466
- Rtf2 (replication termination factor 2): Rtf2<tm1a(KOMP)Wtsi>/Rtf2<tm1a(KOMP)Wtsi> PMID:38431617
- Wdr24 (WD repeat domain 24): Wdr24<em2Jiguo>/Wdr24<em2Jiguo> PMID:36732624
